Organism: Homo sapiens
Source: Harmonizome dataset GAD Gene-Disease Associations
Set type: disease
Association: gene-disease associations curated from genetic association studies
Measurement: genetic association by data aggregation from genome-wide association and other genetic association studies

Genes (29):
UGT1A1 NFKBIA ATM HLA-DRB1 IL13 IL6 ERCC2 CAST LTC4S GATA3 REL CHUK ERAP1 TNF NFKB1 PVT1 IL10 UGT1A6 XPC GSTT1 LTA XRCC1 PTGS2 XRCC3 CYP3A4
CYP2C9 GSTP1 GSTM1 ERCC5

Gene set: hodgkin disease
A lymphoma that is marked by the presence of a type of cell called the Reed-Sternberg cell. (Human Disease Ontology, DOID_8567)
